# hereditary lymphedema IA

Organism: Xenopus laevis
Source: Alliance of Genome Resources disease annotations
Evidence codes: IEA electronic annotation

A hereditary lymphedema characterized by autosomal dominant inheritance that has material basis in mutation in the FLT4 gene on chromosome 5q35.

Associated genes (2):
- flt4.L (fms related tyrosine kinase 4 L homeolog): implicated via orthology, IEA based on FLT4 (Hsa)
- flt4.S (fms related tyrosine kinase 4 S homeolog): implicated via orthology, IEA based on FLT4 (Hsa)

Identifier: DOID:0070210
Synonyms: early-onset primary congenital lymphedema; hereditary lymphedema type I; LMPH1A; LMPHM1; LYMPHATIC MALFORMATION 1; MILROY DISEASE LYMPHEDEMA
Parent terms: is a hereditary lymphedema; is a autosomal dominant disease
